Organism: Homo sapiens
Source: Gene Ontology annotations
Aspect: biological process
Evidence codes: IEA electronic annotation; ISS sequence or structural similarity

Genes annotated directly (1):
- JAG2 (jagged canonical Notch ligand 2): involved in, IEA; ISS PMID:10080181

GO term: auditory receptor cell fate commitment
The process in which the cellular identity of auditory hair cells is acquired and determined.
Identifier: GO:0009912
Synonyms: auditory hair cell fate commitment
Parent terms: is a inner ear receptor cell fate commitment; part of inner ear auditory receptor cell differentiation
